Proximal lower limb amyotrophy
Homo sapiens, DisGeNET, all sources

UMLS: C1836767
Class: Finding

Score 0.1 to 0.3 (15):
CAPN3, DYNC1H1, EMD, FHL1, LMNA, MYH7, SGCD, TTN, HNRNPDL, SYNE2, SYNE1, TRPV4, REEP1, TMEM43, TTN-AS1
